Organism: Drosophila melanogaster
Source: Gene Ontology annotations
Aspect: biological process
Evidence codes: IEA electronic annotation; IGI genetic interaction; IMP mutant phenotype; TAS traceable author statement

Genes annotated directly (18):
- bi (bifid): involved in, IMP PMID:15708556
- boi (brother of ihog): involved in, IGI with ihog PMID:25231763
- ci (cubitus interruptus): involved in, IMP PMID:15708556
- dally (division abnormally delayed): involved in, IMP PMID:12620978
- Delta (delta): involved in, IMP PMID:23152840; IEA
- en (engrailed): involved in, TAS PMID:10625531; TAS PMID:11253649
- fng (fringe): involved in, IMP PMID:23152840
- hh (hedgehog): involved in, TAS PMID:10625531; TAS PMID:11253649; TAS PMID:12717815; TAS PMID:15104233
- ihog (interference hedgehog): involved in, IGI with boi PMID:25231763
- inv (invected): involved in, TAS PMID:10625531
- Mad (Mothers against dpp): involved in, IMP PMID:15708556
- ptc (patched): involved in, TAS PMID:11253649
- rasp (rasp): involved in, IMP PMID:11509241; IMP PMID:11861468
- Ser (Serrate): involved in, IMP PMID:23152840; IEA
- shn (schnurri): involved in, IMP PMID:11071762
- smo (smoothened): involved in, TAS PMID:11253649
- Sulf1 (Sulfated): involved in, IMP PMID:21806980
- tkv (thickveins): involved in, IMP PMID:15708556

GO term: wing disc anterior/posterior pattern formation
The establishment, maintenance and elaboration of the anterior/posterior axis of the wing disc, a precursor to the wing.
Identifier: GO:0048100
Parent terms: is a anterior/posterior pattern specification, imaginal disc; is a wing disc pattern formation
